Organism: Escherichia coli K-12
Source: Gene Ontology annotations
Aspect: molecular function
Evidence codes: EXP inferred from experiment; IDA direct assay; IEA electronic annotation; IMP mutant phenotype

Genes annotated directly (1):
- fabG (3-oxoacyl-): enables, EXP PMID:10629181; IDA PMID:14527946; IMP PMID:14996818; EXP PMID:7592873; 3 more

GO term: 3-oxoacyl-[acyl-carrier-protein] reductase (NADPH) activity
Catalysis of the reaction: (3R)-3-hydroxyacyl-[acyl-carrier protein] + NADP+ = 3-oxoacyl-[acyl-carrier protein] + NADPH + H+.
Identifier: GO:0004316
Synonyms: 3-oxoacyl-[acyl-carrier protein] reductase activity; 3-oxoacyl-ACP reductase activity
Parent terms: is a oxidoreductase activity, acting on the CH-OH group of donors, NAD or NADP as acceptor
